acidic amino acid transmembrane transporter activity (GO:0015172)
Homo sapiens, miEAA, GO Annotations indirect mature

microRNAs (124):
hsa-miR-320c, hsa-miR-494-3p, hsa-miR-5590-3p, hsa-miR-4432, hsa-miR-4731-3p, hsa-miR-1245b-3p, hsa-miR-96-3p, hsa-miR-599, hsa-miR-130b-3p, hsa-miR-505-3p, hsa-let-7f-5p, hsa-miR-503-5p, hsa-miR-548at-5p, hsa-let-7b-5p, hsa-miR-10a-5p, hsa-miR-4789-3p, hsa-miR-511-3p, hsa-miR-18a-3p, hsa-miR-4255, hsa-miR-130a-3p, hsa-miR-19a-3p, hsa-miR-193b-3p, hsa-miR-181b-5p, hsa-miR-1288-3p, hsa-miR-1269b,
hsa-miR-4429, hsa-miR-148a-3p, hsa-miR-15b-5p, hsa-miR-3924, hsa-miR-510-3p, hsa-miR-605-5p, hsa-miR-26b-5p, hsa-miR-181d-5p, hsa-miR-5580-3p, hsa-miR-15a-5p, hsa-miR-195-5p, hsa-miR-497-5p, hsa-miR-129-2-3p, hsa-miR-3145-3p, hsa-miR-142-5p, hsa-miR-1277-5p, hsa-miR-4524a-5p, hsa-miR-340-5p, hsa-miR-101-3p, hsa-miR-2355-3p, hsa-miR-4524b-5p, hsa-miR-148b-3p, hsa-miR-3912-5p, hsa-miR-26a-5p, hsa-miR-30c-5p,
hsa-miR-4699-3p, hsa-miR-132-3p, hsa-miR-152-3p, hsa-miR-1267, hsa-miR-142-3p, hsa-miR-4757-5p, hsa-miR-181c-5p, hsa-miR-4646-3p, hsa-miR-6838-5p, hsa-miR-646, hsa-miR-199b-5p, hsa-miR-3666, hsa-miR-4687-5p, hsa-miR-6878-3p, hsa-miR-4704-5p, hsa-miR-301b-3p, hsa-miR-124-3p, hsa-miR-1825, hsa-miR-122b-5p, hsa-miR-9-3p, hsa-miR-491-5p, hsa-miR-455-3p, hsa-miR-4711-5p, hsa-miR-5011-5p, hsa-miR-1269a,
hsa-miR-6857-3p, hsa-miR-6857-5p, hsa-miR-4515, hsa-miR-320d, hsa-miR-6867-5p, hsa-miR-3161, hsa-miR-199a-5p, hsa-miR-320a-3p, hsa-miR-3613-3p, hsa-miR-4789-5p, hsa-miR-454-3p, hsa-miR-6779-3p, hsa-miR-100-3p, hsa-miR-181a-5p, hsa-miR-186-5p, hsa-miR-6744-3p, hsa-miR-499a-5p, hsa-miR-297, hsa-miR-4642, hsa-miR-4295, hsa-miR-194-3p, hsa-miR-129-1-3p, hsa-miR-367-5p, hsa-miR-4777-3p, hsa-let-7e-5p,
hsa-miR-4450, hsa-miR-19b-3p, hsa-miR-30a-5p, hsa-miR-4740-5p, hsa-miR-4474-3p, hsa-miR-4801, hsa-miR-16-5p, hsa-miR-4682, hsa-miR-493-5p, hsa-miR-1296-3p, hsa-miR-567, hsa-miR-3177-5p, hsa-miR-320b, hsa-miR-766-3p, hsa-miR-212-3p, hsa-miR-98-5p, hsa-miR-545-3p, hsa-miR-301a-3p, hsa-miR-424-5p, hsa-miR-8081, hsa-miR-8087, hsa-miR-548p, hsa-miR-335-5p, hsa-miR-190a-3p
